Organism: Drosophila melanogaster
Source: FlyEnrichr library GO Biological Process 2018
Set type: genes annotated to a Gene Ontology biological process

Genes (9):
nonC, CG11475, Nse4, CG2921, lok, Nse1, p53, mof, Parg

Set: regulation of response to DNA damage stimulus (GO:2001020)
